Organism: Rattus norvegicus
Source: miEAA, miRTarBase mature

microRNAs (1):
rno-miR-21-5p

microRNA set: Angpt1
